Gene list: Phosphotransferase Activity, for Other Substituted Phosphate Groups (GO:0016780)
Species: Homo sapiens
Database: Enrichr library GO Molecular Function 2026
Set type: genes annotated to a Gene Ontology molecular function
Resource: http://www.geneontology.org/

Genes (13):
AASDHPPT, DPAGT1, FKRP, FKTN, GNPTAB, PIGG, PIGN, PIGO, PTDSS1, PTDSS2, SAMD8, SGMS1, SGMS2
